CCP110
Homo sapiens, miEAA, miRTarBase mature

microRNAs (23):
hsa-miR-106b-5p hsa-miR-129-2-3p hsa-miR-129-5p hsa-miR-17-5p hsa-miR-193b-3p hsa-miR-20a-5p hsa-miR-20b-5p hsa-miR-3194-3p hsa-miR-3667-3p hsa-miR-3672 hsa-miR-3679-3p hsa-miR-431-5p hsa-miR-4524a-3p hsa-miR-4711-3p hsa-miR-500a-5p hsa-miR-519d-3p hsa-miR-5691 hsa-miR-6733-3p hsa-miR-6734-3p hsa-miR-6805-3p hsa-miR-6864-3p hsa-miR-8055 hsa-miR-93-5p
